Organism: Homo sapiens
Source: Harmonizome dataset COMPARTMENTS Text-mining Protein Localization Evidence Scores
Set type: cellular component
Association: protein-cellular component associations from automated text-mining of biomedical literature
Measurement: association by text-mining

Genes (84):
- TINF2 (TERF1 interacting nuclear factor 2)
- TERF1 (telomeric repeat binding factor 1)
- POT1 (protection of telomeres 1)
- CTC1 (CST telomere replication complex component 1)
- TERF2 (telomeric repeat binding factor 2)
- NOP10 (NOP10 ribonucleoprotein)
- TERT (telomerase reverse transcriptase)
- DKC1 (dyskerin pseudouridine synthase 1)
- ATM (ATM serine/threonine kinase)
- NHP2 (NHP2 ribonucleoprotein)
- TNKS (tankyrase)
- ACD (ACD shelterin complex subunit and telomerase recruitment factor)
- USB1 (U6 snRNA biogenesis phosphodiesterase 1)
- RTEL1 (regulator of telomere elongation helicase 1)
- MRE11 (MRE11 double strand break repair nuclease)
- TP53BP1 (tumor protein p53 binding protein 1)
- C9orf78 (chromosome 9 open reading frame 78)
- RAD50 (RAD50 double strand break repair protein)
- ZNF827 (zinc finger protein 827)
- MTRF1 (mitochondrial translation release factor 1)
- EXO1 (exonuclease 1)
- XRCC6 (X-ray repair cross complementing 6)
- ZSCAN4 (zinc finger and SCAN domain containing 4)
- H2AX (H2A.X variant histone)
- PINX1 (PIN2 (TERF1) interacting telomerase inhibitor 1)
- CGGBP1 (CGG triplet repeat binding protein 1)
- TERF2IP (TERF2 interacting protein)
- TRIP6 (thyroid hormone receptor interactor 6)
- STAG1 (STAG1 cohesin complex component)
- SLX4 (SLX4 structure-specific endonuclease subunit)
- CHEK1 (checkpoint kinase 1)
- ATR (ATR checkpoint kinase)
- HMBOX1 (homeobox containing 1)
- RECQL4 (RecQ like helicase 4)
- RLIM (ring finger protein, LIM domain interacting)
- NBN (nibrin)
- GNL3 (G protein nucleolar 3)
- LPP (LIM domain containing preferred translocation partner in lipoma)
- ZC3H12D (zinc finger CCCH-type containing 12D)
- SMG6 (SMG6 nonsense mediated mRNA decay factor)
- GNL3L (G protein nucleolar 3 like)
- USP22 (ubiquitin specific peptidase 22)
- DDX39A (DExD-box helicase 39A)
- LRWD1 (leucine rich repeats and WD repeat domain containing 1)
- STN1 (STN1 subunit of CST complex)
- TP53 (tumor protein p53)
- FRMD6 (FERM domain containing 6)
- PRKDC (protein kinase, DNA-activated, catalytic subunit)
- TNKS2 (tankyrase 2)
- TPSG1 (tryptase gamma 1)
- IGH (immunoglobulin heavy locus)
- SMN1 (survival of motor neuron 1, telomeric)
- RAD54B (RAD54 homolog B)
- COPS2 (COP9 signalosome subunit 2)
- MRI1 (methylthioribose-1-phosphate isomerase 1)
- PRKN (parkin RBR E3 ubiquitin protein ligase)
- BOLL (boule RNA binding protein)
- SIAH2 (siah E3 ubiquitin protein ligase 2)
- SMG1 (SMG1 nonsense mediated mRNA decay associated PI3K related kinase)
- SNW1 (SNW domain containing 1)
- RECQL (RecQ like helicase)
- SMN2 (survival of motor neuron 2, centromeric)
- WRN (WRN RecQ like helicase)
- HNRNPA1 (heterogeneous nuclear ribonucleoprotein A1)
- LIG4 (DNA ligase 4)
- BRIP1 (BRCA1 interacting DNA helicase 1)
- RNF168 (ring finger protein 168)
- USP7 (ubiquitin specific peptidase 7)
- TFR2 (transferrin receptor 2)
- PIF1 (PIF1 5'-to-3' DNA helicase)
- UBR5 (ubiquitin protein ligase E3 component n-recognin 5)
- CPSF3 (cleavage and polyadenylation specific factor 3)
- MCM6 (minichromosome maintenance complex component 6)
- TIMELESS (timeless circadian regulator)
- SIAH1 (siah E3 ubiquitin protein ligase 1)
- BRCA1 (BRCA1 DNA repair associated)
- UPF1 (UPF1 RNA helicase and ATPase)
- MYB (MYB proto-oncogene, transcription factor)
- TPP1 (tripeptidyl peptidase 1)
- RAD17 (RAD17 checkpoint clamp loader component)
- ATRIP (ATR interacting protein)
- SUN1 (Sad1 and UNC84 domain containing 1)
- PARP1 (poly(ADP-ribose) polymerase 1)
- DNA2 (DNA replication helicase/nuclease 2)

Set: nuclear chromosome, telomeric region
The terminal region of a linear chromosome in the nucleus that includes the telomeric DNA repeats and associated proteins. (Gene Ontology, GO_0000784)
